FOXP1-21924763-HESC-HUMAN (part 2 of 2)
Homo sapiens, Harmonizome dataset ChEA Transcription Factor Binding Site Profiles

Study: PMID:21924763
Set type: transcription factor binding site profile
Association: gene-transcription factor binding site profile associations from low-throughput or high-throughput transcription factor functional studies
Measurement: association by data aggregation

Genes, continued:
MRGBP, MRPL11, MRPL18, MRPL22, MRPL23, MRPL24, MRPL34, MRPL39, MRPL44, MRPL45, MRPL49, MRPL52, MRPL55, MRPS10, MRPS15, MRPS2, MRPS22, MRPS23, MRPS31, MS4A10, MS4A15, MSANTD3, MSANTD3-TMEFF1, MSC, MSH2,
MSH5, MSL2, MSRB1, MTERF1, MTF2, MTFMT, MTFP1, MTG1, MTHFR, MTMR14, MTMR3, MTMR9, MTNAP1, MTNR1A, MTRES1, MTSS1, MTSS2, MTX1, MTX2, MUC1, MUS81, MYADM, MYADML2, MYB, MYBL1,
MYBPC2, MYBPC3, MYCBP2, MYCN, MYD88, MYH7B, MYL12A, MYL12B, MYL2, MYL5, MYL6, MYL6B, MYLK4, MYO10, MYO19, MYO1B, MYO1D, MYO6, MYOM2, MYORG, MZF1, N4BP1, N4BP2, N4BP2L2, NAA10,
NAA15, NAA20, NAA38, NAA40, NAA50, NAA60, NAA80, NAE1, NAGK, NANOS3, NANP, NAP1L1, NARS1, NBN, NBPF1, NBPF14, NBPF15, NCAPG2, NCBP2, NCBP3, NCEH1, NCF4, NCOA5, NCR2, NCR3,
NCSTN, NDC1, NDE1, NDOR1, NDRG1, NDUFA13, NDUFA2, NDUFA6, NDUFAB1, NDUFAF3, NDUFB10, NDUFC1, NDUFC2, NDUFC2-KCTD14, NDUFS1, NDUFS7, NDUFV1, NDUFV2, NDUFV3, NECAB2, NECAP1, NECTIN1, NECTIN2, NEDD8, NEDD8-MDP1,
NEDD9, NEK1, NEK5, NELFB, NELFE, NEMF, NES, NEU1, NEURL4, NEUROD2, NEUROG2, NEUROG3, NFATC2IP, NFATC4, NFE2L2, NFE2L3, NFIX, NFKB2, NFKBIB, NFKBIE, NFKBIL1, NFX1, NGDN, NGLY1, NGRN,
NHLRC1, NHLRC3, NHP2, NIBAN2, NIFK, NIPAL3, NIT1, NIT2, NKIRAS2, NKTR, NKX2-2, NLGN1, NMB, NME1, NME1-NME2, NME2, NMNAT2, NMRAL1, NMT1, NOC3L, NOC4L, NOG, NOL11, NOL3, NOLC1,
NOMO2, NOP10, NOP14, NOP2, NOS3, NOTCH2, NOTCH2NLA, NOTCH3, NOTUM, NOXA1, NOXO1, NPAS4, NPDC1, NPEPPS, NPLOC4, NPM1, NPTN, NPW, NQO2, NR4A1, NR6A1, NRBP2, NRDE2, NRGN, NRIP2,
NRM, NRP2, NRTN, NSD1, NSD3, NSFL1C, NSG2, NSL1, NSMCE3, NSUN3, NT5C2, NT5DC1, NTAQ1, NTMT1, NTN3, NTSR2, NUDT15, NUDT16L1, NUDT17, NUDT3, NUDT4, NUDT8, NUF2, NUFIP2, NUP133,
NUP153, NUP54, NUP88, NUS1, NUTF2, NUTM1, NXF1, NXN, NXPH3, NYAP1, OAT, OAZ2, ODAD1, ODAD4, OGFOD2, OGFR, OGT, OLFML2A, OMA1, OPA1, OPA3, OPALIN, OPTC, ORAI1, ORMDL3,
OSBPL1A, OSCP1, OSGIN1, OSR2, OST4, OTOS, OTUD1, OTUD6B, OTUD7B, OTX2, OVCA2, OVOL1, OXSM, OXTR, P2RX1, P2RX6, P3H2, P3H3, P3H4, PA2G4, PABPC1, PABPN1, PACS1, PACS2, PACSIN1,
PAFAH2, PAIP2, PALB2, PANK3, PAOX, PAQR3, PAQR4, PARL, PARN, PARP1, PARP16, PARP2, PARP3, PATL2, PATZ1, PAX3, PAX4, PAX5, PBLD, PBX2, PCBD1, PCBD2, PCBP4, PCCB, PCDH19,
PCDH8, PCDHAC1, PCDHGA11, PCDHGA8, PCDHGB7, PCGF1, PCGF2, PCLAF, PCMTD1, PCNA, PCNX1, PCOTH, PCSK1, PCSK7, PCSK9, PDCD6IP, PDCL3, PDE1B, PDE4DIP, PDE8A, PDGFD, PDIK1L, PDK1, PDK3, PDLIM2,
PDLIM5, PDLIM7, PDP2, PDS5A, PDS5B, PDSS2, PDXDC1, PDXK, PDXP, PDZD7, PDZK1IP1, PEBP4, PEDS1, PEDS1-UBE2V1, PENK, PER1, PET117, PEX11G, PEX3, PEX5, PFDN2, PFKFB3, PFKFB4, PFKL, PGA3,
PGAP3, PGBD2, PGBD4, PGBDF, PGC, PGF, PGK1, PGP, PGPEP1L, PGRMC2, PGS1, PHB1, PHC2, PHETA2, PHF1, PHF23, PHF3, PHGR1, PHIP, PHLDA2, PHLDA3, PHLPP1, PHPT1, PIAS3, PICALM,
PIERCE1, PIGF, PIGO, PIGU, PIGW, PIH1D1, PIK3IP1, PIM1, PIMREG, PINX1, PIP4K2B, PIP5K1A, PIP5K1C, PITPNC1, PITRM1, PITX3, PKD1, PKIB, PKLR, PKM, PKMYT1, PKN2, PKN3, PLA2G15, PLCB2,
PLCD3, PLCXD1, PLD2, PLEKHA1, PLEKHA5, PLEKHB1, PLEKHG4, PLEKHH3, PLEKHJ1, PLEKHM3, PLK2, PLK3, PLLP, PLOD3, PLPP2, PLPP6, PLPPR2, PLVAP, PLXNB1, PLXNB2, PMAIP1, PMEPA1, PMF1, PMF1-BGLAP, PML,
PMP22, PMPCA, PNKP, PNLDC1, PNN, PNPLA6, POFUT3, POFUT4, POLA1, POLDIP3, POLE, POLH, POLR1H, POLR2A, POLR2E, POLR2H, POLR2I, POLR2J, POLR2J3, POLR2L, POLR3B, POLR3E, POLR3GL, POLR3H, POMK,
POMZP3, POP5, POP7, POR, PPA1, PPARD, PPFIA3, PPIA, PPIB, PPIL4, PPM1A, PPM1E, PPM1F, PPM1J, PPM1L, PPM1M, PPP1CC, PPP1R11, PPP1R12A, PPP1R12C, PPP1R15B, PPP1R18, PPP1R1A, PPP1R1B, PPP1R35,
PPP1R36, PPP1R3B, PPP1R3D, PPP1R9B, PPP2CA, PPP3CC, PPP4C, PPP4R1, PPP4R3B, PPP5C, PPP6C, PPP6R2, PPRC1, PPY, PRCC, PRCD, PRCP, PRDM1, PRDM12, PRDM4, PRDM7, PRDM8, PRELID2, PRELP, PRICKLE4,
PRIMPOL, PRKAB1, PRKAB2, PRKACA, PRKAG1, PRKCG, PRKCI, PRKDC, PRKRIP1, PRLHR, PRMT1, PRMT2IP, PRND, PROCA1, PROSER1, PROX1, PRP4K, PRPF31, PRPF39, PRPF40B, PRPF6, PRR14L, PRR18, PRR22, PRR3,
PRR7, PRRT3, PRSS35, PRSS36, PRSS57, PRSS8, PSAT1, PSD, PSMA1, PSMB11, PSMB6, PSMB7, PSMC3, PSMD1, PSMD11, PSMD12, PSMD6, PSMD8, PSMD9, PSME3, PSMG3, PSPH, PTBP1, PTBP3, PTCH1,
PTEN, PTGDR2, PTGES2, PTGIR, PTMA, PTMS, PTOV1, PTP4A2, PTPMT1, PTPN14, PTPN4, PTPN6, PTPN9, PTPRG, PTPRH, PTPRK, PTPRM, PTPRN, PTPRU, PUF60, PUM1, PURA, PURB, PUS7, PXMP2,
PXMP4, PXYLP1, PYCR2, PYCR3, PYROXD1, QDPR, QKI, QTMAN, QTRT1, R3HCC1, RAB13, RAB14, RAB17, RAB19, RAB1B, RAB25, RAB26, RAB2B, RAB30, RAB34, RAB35, RAB36, RAB39A, RAB3D, RAB8A,
RABAC1, RABEPK, RABL2A, RABL6, RAC3, RAD1, RAD21L1, RAD51B, RAD51D, RAD52, RAF1, RAI1, RANBP1, RANBP10, RANBP9, RANGRF, RAP1GAP, RAP2A, RAPGEF1, RARA, RARG, RASAL1, RASD1, RASSF4, RASSF7,
RAVER1, RAX, RBBP5, RBBP6, RBBP7, RBFOX2, RBIS, RBM12, RBM15B, RBM17, RBM19, RBM22, RBM25, RBM34, RBM42, RBM45, RBM5, RBPJ, RBSN, RC3H2, RCBTB2, RCC1, RCC2, RCHY1, RCOR2,
RCOR3, RDH8, RELA, RELL2, RENBP, REPIN1, REPS1, RER1, RERG, REST, RETN, REV1, REX1BD, RFFL, RFK, RFX2, RFXAP, RGMB, RGS14, RGS19, RGS6, RGS9, RHBDL1, RHBG, RHEB,
RHOB, RHOC, RHOF, RHOG, RHOT1, RHOT2, RHPN2, RIC8A, RILP, RIMBP3B, RIMBP3C, RIMKLA, RIN1, RING1, RINT1, RIOK3, RIOX1, RIPK2, RIPOR1, RIPPLY1, RIPPLY3, RMDN1, RMDN3, RMND5A, RMND5B,
RNASE1, RNASE2, RNASEH1, RNASEH2B, RND2, RNF103, RNF103-CHMP3, RNF125, RNF126, RNF130, RNF141, RNF151, RNF166, RNF169, RNF181, RNF19A, RNF208, RNF214, RNF220, RNF222, RNF224, RNF26, RNF39, RNF43, RNF44,
RNF5, RNF7, RNH1, RNMT, RNPS1, RO60, ROCK1, ROPN1, ROR1, RPA2, RPAIN, RPAP1, RPAP2, RPL13A, RPL18, RPL18A, RPL23A, RPL24, RPL26, RPL27, RPL27A, RPL29, RPL3, RPL36, RPL36AL,
RPL3L, RPL4, RPL41, RPL8, RPLP1, RPP14, RPP25, RPRM, RPS11, RPS12, RPS13, RPS14, RPS15, RPS16, RPS19BP1, RPS2, RPS20, RPS21, RPS25, RPS26, RPS27L, RPS3, RPS3A, RPS6, RPS7,
RPS9, RPTN, RRH, RRM1, RRP1, RRP15, RRP1B, RRP9, RRS1, RSBN1, RSF1, RSPH14, RSPH9, RSPO3, RTBDN, RTEL1, RTL9, RTN2, RTN3, RTN4R, RTN4RL1, RTP3, RTTN, RUFY1, RUFY3,
RUMY1, RUMY2, RUMY4, RUNDC1, RUNDC3A, RUSC1, RUSC1-AS1, RUSF1, RUVBL2, RWDD3, RXRB, RYK, RYR2, S100A1, S100A13, S100A14, S100A2, S100A3, S100A4, S100A5, S100A6, S100PBP, S1PR5, SACK1E, SACM1L,
SAFB, SAFB2, SALL4, SAMD10, SAMD14, SANBR, SAP30, SAPCD2, SARDH, SARS1, SASH1, SAT1, SAXO4, SAXO5, SBF2, SBK1, SCAF11, SCAF8, SCAMP1, SCAMP3, SCAMP4, SCAMP5, SCAND1, SCAP, SCARA3,
SCARF1, SCG2, SCG3, SCGB1C1, SCLT1, SCN2B, SCN4B, SCNN1A, SCRIB, SDCCAG8, SDE2, SDF2, SDF2L1, SDHAF3, SDHB, SDHC, SDK1, SDR39U1, SEC13, SEC22A, SEC22B, SEC22C, SEC62, SECISBP2, SELENOH,
SELENOM, SELENOS, SELENOV, SEMA3B, SEMA3C, SEMA4A, SEMA4C, SEMA5A, SEMA6A, SENP3, SENP5, SEPSECS, SERINC5, SERPINB6, SERPINB8, SERTAD2, SET, SETBP1, SETD1B, SETD3, SETD9, SETDB2, SEZ6L2, SF3A1, SF3A2,
SF3A3, SF3B2, SF3B5, SF3B6, SFR1, SFTA2, SFXN2, SGCA, SGCB, SGK1, SGO1, SGO2, SGPL1, SGSM2, SH2B1, SH2B2, SH2B3, SH2D3C, SH3GLB1, SH3GLB2, SH3RF2, SHANK1, SHARPIN, SHC4, SHCBP1L,
SHF, SHH, SHLD2, SHMT2, SHOC2, SHPRH, SIAH1, SIDT2, SIGLEC10, SIGLEC9, SIGMAR1, SIK2, SIL1, SIN3A, SINHCAF, SIPA1L3, SIRT1, SIRT2, SIRT4, SIT1, SIVA1, SIX1, SIX2, SIX3, SIX5,
SKA1, SKAP2, SKIC2, SKIC8, SKIDA1, SKIL, SKP2, SLAIN2, SLC11A1, SLC11A2, SLC12A6, SLC12A9, SLC16A10, SLC16A14, SLC17A7, SLC17A9, SLC18B1, SLC19A2, SLC1A5, SLC24A1, SLC25A15, SLC25A16, SLC25A19, SLC25A22, SLC25A29,
SLC25A32, SLC25A35, SLC25A36, SLC25A39, SLC25A40, SLC25A44, SLC25A47, SLC25A51, SLC25A53, SLC26A8, SLC27A4, SLC27A5, SLC2A11, SLC2A4, SLC30A5, SLC30A7, SLC33A1, SLC34A1, SLC34A3, SLC35A4, SLC35B2, SLC35C1, SLC35D4, SLC35E1, SLC35G6,
SLC37A3, SLC37A4, SLC38A2, SLC39A1, SLC39A11, SLC39A13, SLC39A2, SLC39A3, SLC39A4, SLC39A7, SLC39A9, SLC43A1, SLC44A1, SLC44A4, SLC49A3, SLC51B, SLC52A2, SLC5A5, SLC60A2, SLC66A1, SLC67A1, SLC67A1-AS, SLC6A5, SLC6A6, SLC71A2,
SLC75A1, SLC7A14, SLC7A4, SLC7A5, SLC7A7, SLC8A2, SLC9A1, SLCO4C1, SLCO5A1, SLITRK3, SLTM, SLURP1, SLX1A, SLX1B, SMAD4, SMAD5, SMAP1, SMARCA4, SMARCC2, SMARCD1, SMC3, SMCO3, SMCO4, SMDT1, SMG6,
SMG8, SMIM14, SMIM8, SMO, SMTNL1, SMUG1, SNAP29, SNAPC2, SNAPC3, SNAPC4, SNAPC5, SNCG, SND1, SNRNP70, SNRPA1, SNRPB, SNRPD1, SNRPE, SNRPG, SNX1, SNX17, SNX18, SNX22, SNX25, SNX3,
SNX32, SOAT1, SOCS3, SOS1, SOST, SOX12, SOX13, SOX15, SOX18, SOX4, SP1, SP4, SP5, SP7, SP8, SPACA4, SPACDR, SPAG16, SPAG4, SPATA18, SPATA20, SPATA2L, SPATA31J1, SPATA6L, SPATS2,
SPDYE1, SPDYE6, SPECC1, SPECC1L, SPEF1, SPEM1, SPEM2, SPEN, SPG11, SPHK2, SPIB, SPIDR, SPMIP6, SPOCD1, SPOP, SPP1, SPPL2B, SPR, SPRED3, SPRY2, SPRYD4, SPRYD7, SPSB2, SPTLC1, SQLE,
SQSTM1, SRA1, SRCIN1, SREBF2, SRF, SRL, SRM, SRP9, SRR, SRRD, SRRM3, SRRM5, SRRT, SRSF4, SRSF7, SRXN1, SS18L2, SSBP2, SSC4D, SSNA1, SSR1, SSTR2, SSTR3, ST3GAL2, STAC3,
STAG1, STAG2, STARD10, STARD3, STARD7, STAT1, STAU2, STC2, STIM1, STIM2, STK10, STK11, STK11IP, STK17A, STK25, STK32B, STMN3, STMP1, STOML1, STPG1, STPG3, STRA13, STRA6, STRADB, STRN3,
STUB1, STUM, STX12, STX16, STX18, STX1A, STXBP1, STYX, SUCLA2, SUFU, SUGCT, SUGT1, SULF2, SULT1A3, SULT1A4, SULT2A1, SUMF2, SUMO3, SUPT3H, SUPT5H, SUPT6H, SUSD2, SUSD3, SUSD6, SUV39H2,
SUZ12, SVIL, SYCE3, SYCP2, SYNC, SYNGAP1, SYNGR3, SYNGR4, SYNM, SYNRG, SYT1, SYT17, SYT7, SYVN1, SZRD1, TAB1, TACC2, TACR2, TADA1, TADA2B, TADA3, TAF6L, TAFA3, TAFA5, TALDO1,
TAOK1, TAOK2, TARS1, TARS2, TARS3, TAS2R38, TAT, TATDN3, TBC1D13, TBC1D14, TBC1D17, TBC1D19, TBC1D22A, TBC1D23, TBC1D24, TBC1D28, TBC1D4, TBCB, TBCCD1, TBCE, TBL1X, TBL3, TBX10, TBX2, TBX6,
TCEA2, TCEAL1, TCF25, TCF4, TCF7L1, TCF7L2, TCHP, TCP1, TCP10L, TCTN1, TCTN3, TDG, TDP1, TDP2, TDRD7, TDRD9, TEAD4, TEDC2, TEFM, TENT5B, TESK2, TFAP2A, TFAP2C, TFAP4, TFB2M,
TFDP2, TFEB, TFIP11, TFPT, TGFA, TGFB1I1, TGFBR1, TGIF1, TH, THAP1, THAP11, THAP4, THAP5, THAP6, THAP7, THBS3, THEM6, THG1L, THNSL1, THOC1, THOC5, THOC6, THPO, THRAP3, THRSP,
THTPA, THUMPD1, THYN1, TIAL1, TIFAB, TIGD1, TIGD4, TIMCC, TIMELESS, TIMM10, TIMM13, TIMM21, TIMM22, TIMM44, TIMM50, TIMM9, TKFC, TLCD1, TLCD5, TLE3, TLE6, TLL2, TLR5, TLR9, TLX2,
TM2D2, TM7SF2, TM7SF3, TM9SF1, TMA7, TMBIM6, TMC1, TMC4, TMC7, TMCC1, TMCC2, TMCO2, TMED2, TMED9, TMEM102, TMEM106B, TMEM106C, TMEM107, TMEM11, TMEM135, TMEM141, TMEM143, TMEM145, TMEM150A, TMEM17,
TMEM170A, TMEM175, TMEM177, TMEM179B, TMEM198, TMEM200C, TMEM201, TMEM203, TMEM205, TMEM219, TMEM223, TMEM230, TMEM237, TMEM250, TMEM253, TMEM259, TMEM270, TMEM41B, TMEM44, TMEM47, TMEM52, TMEM54, TMEM59L, TMEM63A, TMEM65,
TMEM86B, TMEM87A, TMEM88, TMEM97, TMOD3, TMOD4, TMPO, TMSB10, TMTC2, TMTC3, TNF, TNFAIP1, TNFRSF12A, TNFRSF14, TNFRSF1A, TNFRSF21, TNFSF13, TNIP1, TNK2, TNKS, TNNI3, TNNT1, TNPO2, TNR, TNRC18,
TNXB, TOB2, TOGARAM1, TOMM6, TOP1, TOP3B, TOPORS, TOR1AIP1, TOR1AIP2, TOX4, TP53, TP53BP1, TP53BP2, TP53I3, TPGS1, TPH2, TPI1, TPM1, TPM4, TPMT, TPRA1, TPRG1L, TPSAB1, TPSB2, TPSD1,
TPSG1, TPST1, TRADD, TRAF4, TRAF7, TRAK2, TRAM1, TRAPPC12, TRAPPC3, TRAPPC4, TRAPPC5, TRAPPC6B, TRAPPC8, TRAPPC9, TREH, TRERF1, TREX1, TRIAP1, TRIB1, TRIL, TRIM13, TRIM16, TRIM28, TRIM31, TRIM37,
TRIM40, TRIM41, TRIM46, TRIM59, TRIM7, TRIM8, TRIP4, TRIP6, TRIR, TRMT2A, TRMT44, TRMT61B, TRNAU1AP, TRNP1, TRPC3, TRPC4AP, TRUB2, TSC1, TSC22D1, TSC22D2, TSC22D4, TSEN2, TSEN34, TSEN54, TSFM,
TSGA13, TSKS, TSKU, TSLIG3B, TSLIG3C, TSN, TSNAXIP1, TSPAN10, TSPAN17, TSPAN4, TSPAN9, TSPO2, TSR1, TSSC4, TSSK2, TSSK4, TSSK6, TTC19, TTC21B, TTC23, TTC27, TTC39B, TTC4, TTC9C, TTLL10,
TTLL12, TTLL13, TTLL3, TTLL4, TTLL5, TTLL6, TUBA1C, TUBB, TUBB4B, TUBGCP3, TUFM, TUFT1, TUT1, TUT7, TVP23B, TWF2, TXNDC9, TXNIP, TYRO3, TYSND1, TYW1B, U2AF2, U2SURP, UAP1L1, UBA3,
UBA52, UBAC1, UBALD1, UBAP2, UBB, UBC, UBE2D2, UBE2E2, UBE2F, UBE2G2, UBE2K, UBE2L3, UBE2M, UBE2W, UBE2Z, UBE3A, UBE3D, UBE4B, UBFD1, UBL7, UBP1, UBQLN4, UBR2, UBR4, UBR5,
UBR7, UBTF, UBXN11, UBXN2A, UBXN4, UBXN6, UCHL5, UCKL1, UCN2, UFSP1, UGCG, ULK1, UNC13D, UNC45A, UNC5B, UNC5CL, UNC79, UNC93B1, UNKL, UPF1, UPK2, UPK3A, UQCC6, URM1, USHBP1,
USP12, USP15, USP18, USP22, USP3, USP35, USP39, USP42, USP45, USP5, USP53, USP8, USPL1, UST, UTP15, UTP3, UTP4, VAMP2, VAMP4, VAMP8, VANGL2, VAPA, VARS1, VARS2, VAT1,
VCAN, VCF1, VCP, VDR, VEGFA, VEZT, VIL1, VIRMA, VKORC1, VMO1, VPS13A, VPS13C, VPS18, VPS33A, VPS36, VPS4A, VPS72, VPS9D1, VRK2, VSIG2, VTA1, WAPL, WASF2, WASL, WBP11,
WBP2, WDFY1, WDFY2, WDR11, WDR20, WDR31, WDR35, WDR36, WDR4, WDR41, WDR47, WDR48, WDR55, WDR59, WDR6, WDR73, WDR87, WDR90, WEE1, WHR1, WIZ, WNT4, WNT7B, WRAP53, WRNIP1,
WWC2, WWP1, XKR8, XPO5, XPO7, XRCC1, XRN1, XTBD1, XXYLT1, XYLB, YAP1, YARS1, YARS2, YBX2, YDJC, YIF1B, YJEFN3, YLPM1, YPEL3, YPEL4, YTHDC1, YTHDF1, YWHAB, YWHAE, YY1,
ZBTB11, ZBTB2, ZBTB32, ZBTB33, ZBTB35, ZBTB4, ZBTB45, ZBTB6, ZBTB7B, ZC3H10, ZC3H18, ZCCHC4, ZCCHC7, ZCWPW1, ZDHHC1, ZDHHC12, ZDHHC17, ZDHHC5, ZDHHC8, ZER1, ZFAND2B, ZFAND6, ZFHX2, ZFHX4, ZFP14,
ZFP36L1, ZFP36L2, ZFP90, ZFP91, ZFPL1, ZFPM1, ZFTA, ZFTRAF1, ZFX, ZFYVE1, ZFYVE19, ZFYVE26, ZFYVE28, ZG16, ZGRF1, ZHX1, ZHX1-C8orf76, ZIC2, ZIC5, ZIK1, ZKSCAN5, ZMIZ1, ZMPSTE24, ZMYM2, ZMYM5,
ZMYND19, ZNF101, ZNF143, ZNF146, ZNF148, ZNF174, ZNF18, ZNF181, ZNF197, ZNF219, ZNF225, ZNF24, ZNF250, ZNF26, ZNF276, ZNF277, ZNF282, ZNF286A, ZNF296, ZNF3, ZNF311, ZNF318, ZNF326, ZNF329, ZNF335,
ZNF34, ZNF341, ZNF347, ZNF358, ZNF385A, ZNF394, ZNF395, ZNF397, ZNF398, ZNF408, ZNF416, ZNF425, ZNF432, ZNF436, ZNF451, ZNF484, ZNF503, ZNF512B, ZNF513, ZNF517, ZNF518B, ZNF521, ZNF527, ZNF554, ZNF564,
ZNF565, ZNF575, ZNF576, ZNF580, ZNF581, ZNF596, ZNF597, ZNF598, ZNF608, ZNF622, ZNF638, ZNF664, ZNF664-RFLNA, ZNF678, ZNF681, ZNF683, ZNF692, ZNF703, ZNF704, ZNF706, ZNF707, ZNF740, ZNF746, ZNF747, ZNF76,
ZNF768, ZNF770, ZNF771, ZNF775, ZNF782, ZNF821, ZNF843, ZNF862, ZNFX1, ZNG1C, ZNG1E, ZNHIT1, ZNHIT2, ZNHIT3, ZNRD2, ZNRF1, ZSCAN2, ZSCAN25, ZSCAN32, ZSWIM4, ZSWIM7, ZSWIM8, ZW10, ZWILCH, ZXDC,
ZZEF1
